# AMP-dependent synthetase/ligase

Organism: Saccharomyces cerevisiae
Source: YeastEnrichr library InterPro Domains 2019
Set type: genes whose proteins contain a domain or belong to a family

Genes (9):
ACS1, ACS2, FAA1, FAA2, FAA3, FAA4, FAT1, LYS2, PCS60
